N,N-dimethylaniline monooxygenase activity
Arabidopsis thaliana, Gene Ontology annotations

Catalysis of the reaction: N,N-dimethylaniline + NADPH + H+ + O2 = N,N-dimethylaniline N-oxide + NADP+ + H2O.

Identifier: GO:0004499
Synonyms: dimethylaniline monooxygenase (N-oxide-forming) activity; methylphenyltetrahydropyridine N-monooxygenase activity
Parent terms: is a oxidoreductase activity, acting on paired donors, with incorporation or reduction of molecular oxygen, NAD(P)H as one donor, and incorporation of one atom of oxygen
Aspect: molecular function
Evidence codes: IDA direct assay; IEA electronic annotation

Genes annotated directly (4):
- FMO GS-OX4 (flavin-monooxygenase glucosinolate S-oxygenase 4): enables, IDA PMID:18799661; IEA
- FMO GS-OX2 (flavin-monooxygenase glucosinolate S-oxygenase 2): enables, IDA PMID:18799661; IEA
- FMO GS-OX3 (flavin-monooxygenase glucosinolate S-oxygenase 3): enables, IDA PMID:18799661; IEA
- FMO GS-OX5 (flavin-monooxygenase glucosinolate S-oxygenase 5): enables, IDA PMID:18799661; IEA

Genes annotated directly: enables, IEA (23):
AT1G12130, YUC9, YUC11, FMO1, NOGC1, YUC7, YUC8, YUC1, YUC3, AT1G63370, AT1G62600, AT5G07800, FMO GS-OX1, AT5G61290, AT1G63390, FMO, YUC2, AT5G45180, AT1G62620, AT1G63340, YUC6, AT1G12160, YUC5
